# UDP-galactopyranose mutase activity

Organism: Aspergillus nidulans FGSC A4
Source: Gene Ontology annotations
Aspect: molecular function
Evidence codes: ISA sequence alignment

Catalysis of the reaction: UDP-D-galactopyranose = UDP-D-galacto-1,4-furanose.

Genes annotated directly (1):
- ANIA_03112 (protein ugmA): enables, ISA PMID:18935967

Identifier: GO:0008767
Parent terms: is a intramolecular transferase activity
